Organism: Rattus norvegicus
Source: Rat Genome Database Pathway Ontology annotations
Evidence codes: IEA electronic annotation

Genes annotated directly (3):
- Ccnd1 (cyclin D1): IEA
- Cdk4 (cyclin-dependent kinase 4): IEA
- E2f5 (E2F transcription factor 5): IEA

Pathway: G1 phase pathway
The series of events underlying the progression of the early cell cycle into the G phase and under the control of D-type cyclins together with Cdk4 and Cdk6. The formation of the pre-initiation replication complex takes place during this phase.
Identifier: PW:0000087
Parent terms: part of cell cycle pathway, mitotic
